Organism: Mus musculus
Source: miEAA, miRTarBase mature

microRNAs (7):
mmu-miR-669a-3p, mmu-miR-669a-3-3p, mmu-miR-804, mmu-miR-1195, mmu-miR-5135, mmu-miR-3089-5p, mmu-miR-669o-3p

microRNA set: Zfp37
